Disease: neuropathy, hereditary sensory and autonomic, type 1C
Species: Homo sapiens
Database: GenCC gene-disease validity submissions
Identifier: MONDO:0013337

Genes (1):
- SPTLC2 (serine palmitoyltransferase long chain base subunit 2): strong (autosomal dominant, Ambry Genetics); definitive (autosomal dominant, ClinGen) PMID:20920666 PMID:23658386; strong (autosomal dominant, Labcorp Genetics (formerly Invitae)) PMID:20920666 PMID:23658386; strong (autosomal dominant, PanelApp Australia) PMID:20920666 PMID:23658386; 1 more
